Organism: Homo sapiens
Source: miEAA, miRWalk GO mature

microRNAs (3):
- hsa-miR-106b-5p
- hsa-miR-324-3p
- hsa-miR-335-5p

microRNA set: GO0046642 negative regulation of alpha beta t cell proliferation
